# Trp63 (transformation related protein 63)

Organism: Mus musculus
Source: DoRothEA
Confidence scale: A (highest, curated) to E (lowest, predicted from motifs or co-expression)

Confidence B, negative mode of regulation (1):
- Klf4 (Kruppel-like transcription factor 4 (gut))

Confidence B, positive mode of regulation (18):
2900026A02Rik, Bhlhe40, Bmal1, Cdkn1a, Foxn1, Grb10, Kctd1, Ppara, Rgs20, Serpinb5, Sfn, Syn3, Tcf4, Thsd4, Trp73, Vav3, Vdr, Zfp750
